Organism: Homo sapiens
Source: Harmonizome dataset Pathway Commons Protein-Protein Interactions
Set type: interacting protein
Association: protein-protein associations from low-throughput or high-throughput protein-protein interaction data
Measurement: association by data aggregation

Genes (135):
- ACADM (acyl-CoA dehydrogenase medium chain)
- ADH5 (alcohol dehydrogenase 5 (class III), chi polypeptide)
- ADNP (activity dependent neuroprotector homeobox)
- ARID4A (AT-rich interaction domain 4A)
- ARID4B (AT-rich interaction domain 4B)
- ARID5B (AT-rich interaction domain 5B)
- BBX (BBX high mobility group box domain containing)
- BCL11A (BCL11 transcription factor A)
- BCL11B (BCL11 transcription factor B)
- BEND3 (BEN domain containing 3)
- BPTF (bromodomain PHD finger transcription factor)
- BRMS1 (BRMS1 transcriptional repressor and anoikis regulator)
- BRMS1L (BRMS1 like transcriptional repressor)
- CCT6A (chaperonin containing TCP1 subunit 6A)
- CDK2AP1 (cyclin dependent kinase 2 associated protein 1)
- CDYL (chromodomain Y like)
- CHD1 (chromodomain helicase DNA binding protein 1)
- CHD3 (chromodomain helicase DNA binding protein 3)
- CHD4 (chromodomain helicase DNA binding protein 4)
- CSNK2A1 (casein kinase 2 alpha 1)
- CSNK2B (casein kinase 2 beta)
- CTBP1 (C-terminal binding protein 1)
- DNTTIP1 (deoxynucleotidyltransferase terminal interacting protein 1)
- E2F1 (E2F transcription factor 1)
- EED (embryonic ectoderm development)
- EHMT2 (euchromatic histone lysine methyltransferase 2)
- EMSY (EMSY transcriptional repressor, BRCA2 interacting)
- ESD (esterase D)
- ESR1 (estrogen receptor 1)
- EZH2 (enhancer of zeste 2 polycomb repressive complex 2 subunit)
- GATAD1 (GATA zinc finger domain containing 1)
- GATAD2A (GATA zinc finger domain containing 2A)
- GATAD2B (GATA zinc finger domain containing 2B)
- GSE1 (Gse1 coiled-coil protein)
- H3C15 (H3 clustered histone 15)
- H3C2 (H3 clustered histone 2)
- HDAC1 (histone deacetylase 1)
- HDAC2 (histone deacetylase 2)
- HDIP1 (HDAC and MIER1 interacting protein 1)
- HMG20A (high mobility group 20A)
- HMG20B (high mobility group 20B)
- IDH2 (isocitrate dehydrogenase (NADP(+)) 2)
- IKZF1 (IKAROS family zinc finger 1)
- IKZF2 (IKAROS family zinc finger 2)
- ING1 (inhibitor of growth family member 1)
- ING2 (inhibitor of growth family member 2)
- JMY (junction mediating and regulatory protein, p53 cofactor)
- KDM1A (lysine demethylase 1A)
- KPNA1 (karyopherin subunit alpha 1)
- KPNA3 (karyopherin subunit alpha 3)
- KPNA4 (karyopherin subunit alpha 4)
- KPNA6 (karyopherin subunit alpha 6)
- LMO2 (LIM domain only 2)
- MAX (MYC associated transcriptional regulator X)
- MBD2 (methyl-CpG binding domain protein 2)
- MBD3 (methyl-CpG binding domain protein 3)
- MIDEAS (mitotic deacetylase associated SANT domain protein)
- MIER1 (MIER1 transcriptional regulator)
- MIER2 (MIER family member 2)
- MIER3 (MIER family member 3)
- MORF4L1 (mortality factor 4 like 1)
- MORF4L2 (mortality factor 4 like 2)
- MTA1 (metastasis associated 1)
- MTA2 (metastasis associated 1 family member 2)
- MTA3 (metastasis associated 1 family member 3)
- MXD1 (MAX dimerization protein 1)
- MYC (MYC proto-oncogene, bHLH transcription factor)
- NR3C1 (nuclear receptor subfamily 3 group C member 1)
- PFDN2 (prefoldin subunit 2)
- PFDN5 (prefoldin subunit 5)
- PFDN6 (prefoldin subunit 6)
- PHF12 (PHD finger protein 12)
- PHF21A (PHD finger protein 21A)
- PHF8 (PHD finger protein 8)
- PWWP2A (PWWP domain containing 2A)
- RARA (retinoic acid receptor alpha)
- RB1 (RB transcriptional corepressor 1)
- RBBP4 (RB binding protein 4, chromatin remodeling factor)
- RBBP7 (RB binding protein 7, chromatin remodeling factor)
- RBL1 (RB transcriptional corepressor like 1)
- RBPJ (recombination signal binding protein for immunoglobulin kappa J region)
- RCOR1 (REST corepressor 1)
- RCOR2 (REST corepressor 2)
- RCOR3 (REST corepressor 3)
- RERE (arginine-glutamic acid dipeptide repeats)
- RREB1 (ras responsive element binding protein 1)
- SAP130 (Sin3A associated protein 130)
- SAP30 (Sin3A associated protein 30)
- SAP30L (SAP30 like)
- SIN3A (SIN3 transcription regulator family member A)
- SIN3B (SIN3 transcription regulator family member B)
- SINHCAF (SIN3-HDAC complex associated factor)
- SUDS3 (SIN3A corepressor complex component SDS3)
- SUMO2 (small ubiquitin like modifier 2)
- SUZ12 (SUZ12 polycomb repressive complex 2 subunit)
- TAF1 (TATA-box binding protein associated factor 1)
- TAF10 (TATA-box binding protein associated factor 10)
- TAF11 (TATA-box binding protein associated factor 11)
- TAF12 (TATA-box binding protein associated factor 12)
- TAF13 (TATA-box binding protein associated factor 13)
- TAF1B (TATA-box binding protein associated factor, RNA polymerase I subunit B)
- TAF2 (TATA-box binding protein associated factor 2)
- TAF3 (TATA-box binding protein associated factor 3)
- TAF4 (TATA-box binding protein associated factor 4)
- TAF4B (TATA-box binding protein associated factor 4b)
- TAF5 (TATA-box binding protein associated factor 5)
- TAF6 (TATA-box binding protein associated factor 6)
- TAF7 (TATA-box binding protein associated factor 7)
- TAF8 (TATA-box binding protein associated factor 8)
- TAF9 (TATA-box binding protein associated factor 9)
- TAF9B (TATA-box binding protein associated factor 9b)
- TBL1XR1 (TBL1X/Y related 1)
- TBP (TATA-box binding protein)
- TNRC18 (trinucleotide repeat containing 18)
- TRERF1 (transcriptional regulating factor 1)
- TRMT13 (tRNA methyltransferase 13)
- TRMT61A (tRNA methyltransferase 61A)
- TTK (TTK protein kinase)
- UBC (ubiquitin C)
- UHRF2 (ubiquitin like with PHD and ring finger domains 2)
- VBP1 (VHL binding protein 1)
- VDR (vitamin D receptor)
- WDR5 (WD repeat domain 5)
- ZBTB2 (zinc finger and BTB domain containing 2)
- ZMYM2 (zinc finger MYM-type containing 2)
- ZMYM3 (zinc finger MYM-type containing 3)
- ZMYND8 (zinc finger MYND-type containing 8)
- ZNF217 (zinc finger protein 217)
- ZNF512B (zinc finger protein 512B)
- ZNF516 (zinc finger protein 516)
- ZNF521 (zinc finger protein 521)
- ZNF592 (zinc finger protein 592)
- ZNF609 (zinc finger protein 609)
- ZNF687 (zinc finger protein 687)
- ZNF827 (zinc finger protein 827)

Gene set: KDM5A
lysine (K)-specific demethylase 5A. This gene encodes a member of the Jumonji, AT-rich interactive domain 1 (JARID1) histone demethylase protein family. The encoded protein plays a role in gene regulation through the histone code by specifically demethylating lysine 4 of histone H3. The encoded protein interacts with many other proteins, including retinoblastoma protein, and is implicated in the transcriptional regulation of Hox genes and cytokines. This gene may play a role in tumor progression. [provided by RefSeq, Aug 2013] (NCBI Entrez Gene Database, 5927)
Link: http://www.ncbi.nlm.nih.gov/gene/5927
